Organism: Homo sapiens
Source: KEA3, PhosD.All library
Content: substrates predicted by PhosD

Predicted substrates (81):
AKT1, BRAF, BRCA1, BRD7, CAMK1, CAMK1D, CAMK4, CDK2, CDK3, CDK4, CDK6, COP1, COPS2, COPS3, COPS4, COPS5, COPS6, CREBBP, CUL1, CUL2, CUL3, CUL4A, CUL4B, CUL5, EIF3E,
ELK1, EP300, FLI1, FOXI1, GPS1, GTF2E1, IRF5, IRF8, KSR2, LARP4, MAP2K1, MAPK1, MAPK10, MAPK12, MAPK14, MAPK3, MAPK6, MAPK8, MAPK9, MAPKAPK3, MNAT1, MYRF, NFKB1, PML, POLR3F,
PRKCA, PRKCE, PRP4K, PRPF8, PSMD11, RBX1, RNF138, RNF141, RNF181, RNF2, RPA2, RPS6KA1, RPS6KA2, RSF1, SGK1, SRPK1, SRPK2, SRPK3, STAT6, STK16, STK40, SYK, TAOK2, TP53, TP63,
TRIB3, TRIM24, TRIM28, TRIM33, TRIM8, USP39

Kinase: PRPF4B (pre-mRNA processing factor kinase PRP4K)
